Organism: Homo sapiens
Source: TransmiR v3, literature

Activated microRNAs (10):
- hsa-mir-200a: PMID 21917857, 25972084
- hsa-mir-1246: PMID 22751441
- hsa-mir-202: PMID 24256616
- hsa-mir-1204: PMID 24256616
- hsa-mir-429: PMID 25972084, 21917857
- hsa-mir-200b: PMID 21917857, 25972084
- hsa-mir-205: feedback loop; PMID 22871739
- hsa-mir-34a: PMID 24256616, 27919789
- hsa-mir-3158: PMID 27919789
- hsa-mir-193a: feedback loop; PMID 21436470

Repressed microRNAs (2):
- hsa-mir-143: PMID 22093444
- hsa-mir-145: PMID 22093444

Transcription factor: TP73 (tumor protein p73)
